# intracellularly cyclic nucleotide-activated monoatomic cation channel activity

Organism: Drosophila melanogaster
Source: Gene Ontology annotations
Aspect: molecular function
Evidence codes: IDA direct assay; IEA electronic annotation; ISS sequence or structural similarity

Enables the transmembrane transfer of a monoatomic cation by a channel that opens when intracellular cyclic nucleotide has been bound by the channel complex or one of its constituent parts.

Genes annotated directly (4):
- CG42260 (uncharacterized protein): enables, IEA; ISS PMID:12087135
- CngA (Cyclic nucleotide-gated ion channel subunit A): enables, IDA PMID:7957070; IDA PMID:9512030; IDA PMID:9878057; IEA
- CngB (Cyclic nucleotide-gated ion channel subunit B): contributes to, IDA PMID:9512030 | enables, IEA; ISS PMID:12087135
- Cngl (Cyclic nucleotide-gated ion channel-like): enables, IEA; ISS PMID:12087135

Identifier: GO:0005221
Synonyms: intracellular cyclic nucleotide activated monoatomic cation channel activity; intracellular cyclic nucleotide-activated monoatomic cation channel activity
Parent terms: is a intracellularly ligand-gated monoatomic ion channel activity; is a cyclic nucleotide-activated monoatomic ion channel activity; is a ligand-gated monoatomic cation channel activity
Child terms with annotated genes: intracellularly cAMP-activated cation channel activity (3); intracellularly cGMP-activated cation channel activity (3)
